phosphatidylinositol-3-phosphate binding
Xenopus laevis, Gene Ontology annotations

Binding to phosphatidylinositol-3-phosphate, a derivative of phosphatidylinositol in which the inositol ring is phosphorylated at the 3' position.

Identifier: GO:0032266
Synonyms: phosphatidylinositol 3-phosphate binding; PtdIns-3-P binding
Parent terms: is a phosphatidylinositol phosphate binding
Aspect: molecular function
Evidence codes: IEA electronic annotation; ISS sequence or structural similarity

Genes annotated directly (2):
- wipi1.S (WD repeat domain, phosphoinositide interacting 1 S homeolog): enables, ISS; IEA
- wipi2.L (WD repeat domain, phosphoinositide interacting 2 L homeolog): enables, ISS; IEA

Genes annotated directly: enables, IEA (5):
- snx27.L (sorting nexin family member 27 L homeolog)
- snx27.S (sorting nexin family member 27 S homeolog)
- vps36.L (vacuolar protein sorting 36 homolog L homeolog)
- wipi1.L (WD repeat domain, phosphoinositide interacting 1 L homeolog)
- zfyve26.L (zinc finger FYVE-type containing 26 L homeolog)

Genes annotated directly: enables, ISS (5):
sap30l.L, dennd1a.S, sap30l.S, wdr45b.S, wdr45.S
